Organism: Homo sapiens
Source: DGIdb

Targets (7):
- ACE (angiotensin I converting enzyme): inhibitor; ChEMBL, GuideToPharmacology, TEND, TTD, TdgClinicalTrial
- ACE2 (angiotensin converting enzyme 2): TdgClinicalTrial
- AGT (angiotensinogen): PharmGKB
- BDKRB2 (bradykinin receptor B2): PharmGKB
- MMP3 (matrix metallopeptidase 3): PharmGKB
- SHBG (sex hormone binding globulin): NCI
- VIP (vasoactive intestinal peptide): NCI

Compound: LISINOPRIL ANHYDROUS
